Organism: Candida parapsilosis CDC317
Source: Gene Ontology annotations
Aspect: biological process
Evidence codes: IEA electronic annotation

Genes annotated directly (2):
- POB3 (FACT complex subunit): acts upstream of or within, IEA
- CDC68 (chromatin-remodeling protein): acts upstream of or within, IEA

Further genes annotated to more specific terms (4):
HDA1 SIN3 HST2 HST3

GO term: constitutive heterochromatin formation
The compaction of chromatin into heterochromatin, a conformation that is refractory to transcription and in that involves the methylation of histone H3K9. Constitutive heterochromatin cannot be converted back to euchromatin, the transcriptionally-active conformation.
Identifier: GO:0140719
Synonyms: constitutive heterochromatin assembly
Parent terms: is a heterochromatin formation
Child terms with annotated genes: silent mating-type cassette heterochromatin formation (1); pericentric heterochromatin formation (3)
